# Mlxipl (MLX interacting protein-like)

Organism: Rattus norvegicus
Source: ChIP-Atlas target genes
Method: ChIP-seq peaks within 1 kb of the transcription start site, averaged over public experiments; at most 1,000 genes are listed

Genes ranked by mean peak score (1000):
Ddhd2, Klf11, Odad4, Txnip, Eid1, Ppp1r3c, Cinp, Smim23, Slc2a4, Lrrc73, Plcxd3, C1qa, Angptl8, Mks1, Bcl2l11, Adnp, Mctp1, Zmynd15, Cxcl16, Matk, Polr2b, Noa1, Poldip3, Fstl4, Mllt1,
Tmem248, Dpf1, Mid1ip1, Nup50, Prr5, Synrg, Trim65, Dynll1, Tm6sf2, Deaf1, Pdhb, Cspg5, Map4k1, Clvs1, Klf10, Hipk1, Pfn3, Slc39a6, Elp2, Rpia, Prok2, Mbp, Bend7, Slc35b2, Kit,
B4galt5, Plpp6, Crtc1, Srd5a1, Nsun2, Hsd3b7, Slc35a4, Apbb3, Rap1gap, Lhfpl4, Pklr, Vamp2, Ccnd2, Slc12a6, Ptprn2, Polr3h, Nampt, Timm10b, Arfip2, Rasgrp2, Zc3h8, Fasn, Gapdh, M6pr, Tmem184a,
Bhlhe40, Upk3a, Hpgd, Snx4, Toe1, Mutyh, G0s2, Brinp2, Ifi30, Dgkg, Eif1, Pdp2, Cd55, Mcur1, Hmga2, Mt3, Nudt14, Fzd9, Defb20, Ptp4a3, Glul, Elp1, Ciz1, Foxred2, Get4,
Rragb, C14h7orf57, Coq10b, Vangl1, Ubl4a, Cdkl2, Rps6ka4, Atp6v1b2, Dguok, Ccdc112, Mrgbp, Tfdp1, Top1mt, Gabbr1, Ciart, Ffar1, Inka1, Gmip, Khdrbs1, Tmem41a, Ran, Jag2, Mbd3, Npdc1, Stk40,
Mbd2, Ggta1, Prxl2a, Zfp292, Hdac10, Itprid2, Adra2a, Slf2, RT1-S2, Tubg2, Tgfbi, Dnaaf5, Hcfc1, Matr3, Sos1, Gadd45g, P4ha2, Gpd1l, Ppp1r3b, Herpud1, Xpo5, Polh, Kcnab3, Mbd1, Slc19a1,
Plk5, Fbxl20, Adprhl1, Zfp91, Camkk1, Sorbs2, Prpf19, Slc50a1, Gria4, Golim4, Phkg1, Hapln4, Vps13a, Tmem215, Mrm2, Fbxw9, U2af1, Plekhm1, Ube2q1, Sobp, 9030612E09Rikl, Diras1, Specc1l, Laptm4a, Znrf2,
Fpgs, Kiaa0319, Gxylt1, Parvb, Tcea2, Spns2, Scarb1, Dnaaf19, Nupr1, Pcbd1, Shpk, Ctns, Wdsub1, Gpr176, Necap1, Atf7, Larp1b, Safb2, Safb, Hps6, Ninj1, Ghrhr, Map1s, Ehd1, Sfxn5,
Ppp1r3d, Atp6v0a2, Sugp2, Armc6, Tm2d1, Patj, Adipor1, Txndc12, Sdc3, Rps6ka1, Vwce, Gfod1, Prmt3, Vgll4, Foxq1, Chgb, Vdac1, Sapcd2, Ndufv3, Nat8l, Unc13b, Sae1, Gmfb, Mrps15, Adissp,
Nup205, Ino80c, Rprml, Nucleolin, Taok2, Daxx, Eif4h, Dusp8, Dgke, Zfp746, Smarca4, Afdn, Stag1, Esrra, Cnot6l, Capn9, Sepsecs, Hp1bp3, Coa3, Pc, Pgbd5, Tprg1l, Pwp1, Rhpn1, Zfp398,
Ehmt1, Pola2, Spg11, Sult2b1, Slc25a10, Rgcc, Odad1, Tmem101, Nup62, Atf5, Tubd1, Rps6kb1, Slc24a3, Tfcp2, Orai2, Eeig2, Atp13a3, Slc61a1, Nipsnap3b, Them6, C1qbp, Ccdc17, 6430548M08Rikl, Man2b2, Dpf2,
Ndufv2, Faahl, Faah, Tsga10, Zpbp2, Cbr3, Cstf1, Tk1, Tspan15, Mtfp1, Cbr1, Nrsn1, Ints13, Fgfr1op2, Tpp2, Ascc2, Gtf2h3, Eif2b1, Itpk1, Rtkn, Xpo6, Fkbp7, Dock8, Rragd, Afmid,
Tmem39b, C17h7orf25, Zbtb41, Pfkfb3, Ddx41, Tsen54, Caskin2, Crygs, Rgs21, Aldh9a1, Pcm1, B3galnt2, Zfp36, Cluh, Rbbp4, Klhdc8a, Brap, Ccdc107, Rbm38, Abcc10, Sdha, Ccdc127, Slit1, Spg21, Scaf11,
S100a4, Sprtn, Exoc8, Map3k2, Slc66a3, Bax, Noct, Dusp3, Hbs1l, Eno4, Brd3, Eef2kmt, Phf20, Dhcr7, Serbp1, Sncb, Kcnk4, Bsn, Smim5, Nasp, Cst6, St18, Unc93b1, Fbxl4, Rragc,
Ube2v1, Recql, Golt1b, Cep112, Ppfia3, Slc25a22, Stub1, Timm10, Rgs16, Arsb, Alkbh5, Dagla, Tas1r1, Vps11, Pum1, Myorg, Arl2, Spib, Spdya, Ampd2, Rhbdl2, Fgfr4, Cacna2d1, Spred2, Rsph3,
Fbxl14, Nt5e, Vapb, Iapp, Rbm14, Rpap2, Glmn, Baz1b, Tfrc, Eef2, Exosc3, Sertad4, Hsf4, Btbd17, Ddx50, Tex30, Rab24, Prelid1, Rassf8, Clcn7, Fut1, Ndrg4, Slc39a7, Rxrb, Birc5,
Agpat3, Svil, Ifitm2, Kif21a, C7h8orf82, Lrrc24, Ogfod1, Nudt21, Or52h9, Gpsm1, Slc6a17, Inafm1, Eif2b3, Pknox2, Hspa9, Opa3, Cog6, Mcf2l, Paxx, Trpm7, Mrpl34, Abcb4, Pds5a, Pgm2, Akap8l,
Ppa1, Zfyve27, Chsy1, Phf12, Trappc11, Rwdd4, Elavl4, Mlx, Hnrnpf, Snap25, Ypel2, Galnt5, Fkbp4, Lmbrd1, Nfix, Lrif1, Cc2d1a, Rai1, C20h6orf136, Rab33b, Macrod1, Snai3, Arrb2, Sorcs2, Vdac3,
Camk2b, Mrps35, Net1, Svip, Pdk1, Cdc7, Ccny, Rasa3, Ghdc, Preb, Pou6f2, Lipt1, Psma2, Mrpl32, Srrm3, Map1lc3b, Actn4, Fxyd7, Mtss1, Ldb1, Gpd2, LOC498705, Hcn3, Ptdss1, Mterf3,
Stx4, Maz, Csrnp2, Alg1, Mgmt, Abhd11, Rhot2, Sez6, Xpot, Plekha1, Zer1, Pdxk, Pgam1, Ddx1, Bhlha15, LOC499584, Epop, Fam98a, Tmem70, Lamp1, Glis2, Cilk1, Rab3gap2, Idh2, Dipk1b,
Cacna1h, Smoc1, Mier2, Slc43a2, Cfap418, F8a1, Nfe2l2, Slc2a12, Aen, Pitrm1, Henmt1, Hemk2, Dnph1, Hbp1, Rad50, Smg9, Smyd2, Pop7, Pcif1, Ipmk, Wars2, Map3k11, Cdc34, St8sia3, Slc9d1,
Dcun1d2, Tmem254, Tmem179b, Cnnm1, Odc1, Epdr1, Rab36, Acot4, Ccp110, Cisd3, Mgat5, Tmx2, Med19, Aldoa, Mmaa, Srrd, Med15, Fgf19, Lrrcc1, Ppargc1b, Vkorc1, Cdhr1, Supt5h, Jakmip3, Shfl,
Slc30a8, Hsd17b4, Naa50, Atp6v1a, Zbtb21, Dlgap3, Jph4, Fnip2, Slc7a1, Calm1, Zmym4, Gars1, Abcf3, Gpr87, Arhgap35, Sycp2, Snx15, Htr5b, Atp5mc2, Scml4, Rpl10a, Scamp4, Dlx4, Adi1, Phospho1,
Pprc1, Anxa7, Hint3, Zfp503, Sema4d, Xrcc1, Tbc1d20, Igdcc4, Tmem143, Syngr4, Ado, Crybb3, Ndrg3, St14, Spp2, Cep131, Sppl2b, Adgrg1, Rbpj, Gfpt1, Clxn, Ptges3, Egfl8, Tti2, Banp,
Ippk, Ncoa3, Vegfa, Cetn3, Ankrd46, Junb, Prodh1, Srrm1, Unc5a, Srsf6, Ihh, Slc35g2, Usp10, Ing3, Cables1, Commd7, Tigd5, Pcsk5, Dmbx1, Cnot4, C5h1orf174, Cdc42ep3, Mob3c, Mlst8, Rfx7,
Shmt1, Cyp4f1, Tle3, Cdkn1b, Pagr1, Tmem60, Phtf2, Sumo3, Src, Zmym6, Irf2bpl, Hist1h2bq, Sgip1, Bscl2, Bola1, Prdx4, Polg, Ntmt1, Tarbp2, Rhebl1, Antxr1, Prmt5, Cltc, Aqp11, Alg8,
Acly, Erlin1, Adam17, Grk6, Dhx58, Ap3m1, Adk, Man1b1, Herc4, Mrs2, Rasgef1c, Kcnd3, Camk2n2, Ppp6r1, Aloxe3, Cep120, Pgrmc2, Spr, Lamtor5, Eps15l1, Pfkm, Zfp385d, Rtca, Pdcd2, Dyrk1b,
Gfod2, Ercc8, Nek1, Cnksr2, Rpl38, Slc25a51, Cpox, Cstf2, Tusc3, Zfp597, Clcn3, Tmed4, Evpl, Or2b11, Syt5, Nr1d1, Psat1, Gramd2b, Il6r, Acot2, Rcor2, Cct5, Atpsckmt, B4galt1, Rad51,
Fxr2, Reep3, Qrfp, Med11, Lsm7, Cops7a, Pdia5, Ptges, Me2, Spcs2, Gcgr, Casr, Nudt19, Plppr2, Slc4a1, Add3, Bid, Hsf1, Bop1, Rundc3b, E2f7, Nprl3, Hibadh, Ndufaf4, Secisbp2,
Rtn3, Rmdn3, Dtwd2, Trim3, Txlna, Fa2h, Arsj, Ppp3cc, Ascl1, Tmem181, Nhlrc1, Mfsd1, Nolc1, Atp6v0e2, Lingo1, Slc39a11, Tkfc, Ddb1, Tmem106c, Pm20d2, Slc41a1, Zswim8, Nrf1, Ap5z1, Hes1,
Eef1akmt2, Nucb2, Srpk3, Slc35g1, Neu3, Zbtb12, Vash2, Gemin8, Gp5, Faxc, Thrap3, Rnaseh2a, Ezr, Alas1, Ppat, Paics, Slc25a1, Nav2, Arhgdib, Coq2, Spidr, Cln3, Fads6, Nipal1, Hif3a,
Dennd2d, E2f6, Csdc2, Tstd2, Ncbp1, Nup107, Uqcc6, Rpl15, Nkiras1, Mrps18c, Helq, Btg3, Wdr45b, Prlr, Tkt, Eif3a, Nr1d2, Tedc2, Kif11, Naf1, Tubg1, Retreg3, Slc25a28, Maco1, Nradd,
Hbegf, Tada1, Nsg1, Slc68a1, Fam162a, Mix23, Rasgrp3, Anapc5, Rab35, Glg1, Rnf227, Hint1, Tssc4, Pgap1, Armcx6, Unc45a, Yeats4, Plxna4, Rad21, Ttbk1, Capza2, Gprc5c, Irak4, Gucy2c, Igtp,
Pcgf5, Sirt5, Pcmt1, Pygo2, Fbxo30, Pak1, Sec11a, Srsf1, Spry1, Rell1, Prdx3, Ccdc92, Trib1, Mrpl45, Triqk, Plcb1, Lap3, Kcnh4, Tmem38b, Proser1, Slc5a6, Herpud2, Atraid, Ppp1r8, Farp2,
Ppm1l, Ubr4, Arhgap39, Spring1, Rnft2, Mfn2, Csrp1, Srd5a3, Pah, Pgk1, Synj2, Rnd2, Mat2a, Crem, Zcchc9, Ric8a, Nfkb2, Ppp1r14b, Dll4, Tial1, Rnf187, Aldh18a1, Zmynd12, Ppcs, Abcc5,
Rnls, Nsd3, Fabp5, Dpy19l4, Spsb4, Znrd2, Mrps33, Nifk, Guk1, Usp28, Txndc11, Diablo, Rnf138l1, Zfp644, Prelid3a, Ndc1, Ppp1cb, Vps4b, Exd1, Chp1, Spryd7, Bcas2, Ier3, Rheb, Exo5,
Dnajc25, Kirrel2, Chtop, Bzw2, Ankmy2, Entpd7, P2ry1, Snx5, Phf7, Mgme1, Bap1, Ube2n, Stk32b, Cdc37l1, Fbxo7, Clpb, Stx7, Ifnar1, Tsnax, Ndufb10, Ccdc93, Nap1l1, Gchfr, Polg2, Cnbp,
Rsad1, Dcaf10, Mrpl49, Fau, Abcc8, Atrn, Ppp3r1, Rnf126, Lactb2, Gabarapl2, Pla2g2f, Gpatch4, Smc6, Gen1, Qng1, Sh3gl3, Nme3, Marchf8, Usp9x, Ntrk2, Mxd3, Sephs2, Kmt5c, Mtch2, Frmpd1,
Sh3bp5, Septin2, Rasl10a, Hdlbp, Senp8, Myo9a, Cimip5, Rad23b, Nars1, Eif4b, Phtf1, Cry2, Ankef1, Thumpd3, Hcfc2, Galr1, Tmem17, Pelo, Txnl4a, Naa12, Csnk1a1, Rab33a, Thoc3, Slc4a11, Atl3,
Uchl1, Ccne2, Apoo, Kcnj11, Cfap298, Top3b, Nmd3, Tbc1d14, Arrb1, Krtcap3, Cdh23, Cacng4, Irak1bp1, Tfap4, Smtnl2, Pfkl, Dtnb, Pisd, Itln1, Strn, Tmtc2, Gnpda1, Tpd52l1, Mypop, Psmc4
